Gene set: SPG7
Species: Homo sapiens
Database: Enrichr library BioPlex 2017
Set type: proteins that physically interact with the named protein or belong to its complex
Resource: http://bioplex.hms.harvard.edu/

Genes (14):
- AP3S1 (adaptor related protein complex 3 subunit sigma 1)
- APLNR (apelin receptor)
- CD79A (CD79a molecule)
- CPA5 (carboxypeptidase A5)
- FAM174A (family with sequence similarity 174 member A)
- HDAC10 (histone deacetylase 10)
- ISLR (immunoglobulin superfamily containing leucine rich repeat)
- ITM2A (integral membrane protein 2A)
- LPAR4 (lysophosphatidic acid receptor 4)
- LPCAT4 (lysophosphatidylcholine acyltransferase 4)
- MAS1 (MAS1 proto-oncogene, G protein-coupled receptor)
- NDUFB9 (NADH:ubiquinone oxidoreductase subunit B9)
- PHETA1 (PH domain containing endocytic trafficking adaptor 1)
- SLC2A12 (solute carrier family 2 member 12)
